Organism: Homo sapiens
Source: Human Phenotype Ontology gene annotations

Genes with this phenotype in their diseases (1):
- SERPINE1 (serpin family E member 1): Congenital plasminogen activator inhibitor type 1 deficiency (ORPHA:465, very frequent)

Phenotype: Reduced alpha-2-antiplasmin activity
Reduced activity of alpha-2-antiplasmin. This protein inactivates the protease plasmin that drives fibrinolysis.
Identifier: HP:0040245
Parent terms: is a Abnormality of the common coagulation pathway
